# PhoB-1 iModulon

Organism: Escherichia coli K-12 MG1655
Source: iModulonDB, dataset precise815
Method: independent component analysis of an RNA expression compendium
Expression variance explained: 0.10%

Member genes:
- phoE (b0241): outer membrane porin PhoE [Cell wall/membrane/envelope biogenesis]
- phoA (b0383): alkaline phosphatase [Inorganic ion transport and metabolism]
- phoB (b0399): DNA-binding transcriptional dual regulator PhoB [Transcription]
- phoR (b0400): sensory histidine kinase PhoR [Signal transduction mechanisms]
- bglG (b3723): transcriptional antiterminator BglG [Transcription]
- phoU (b3724): negative regulator of the pho regulon [Inorganic ion transport and metabolism]
- pstB (b3725): phosphate ABC transporter ATP binding subunit [Inorganic ion transport and metabolism]
- pstA (b3726): phosphate ABC transporter membrane subunit PstA [Inorganic ion transport and metabolism]
- pstC (b3727): phosphate ABC transporter membrane subunit PstC [Inorganic ion transport and metabolism]
- pstS (b3728): phosphate ABC transporter periplasmic binding protein [Inorganic ion transport and metabolism]

Regulator: PhoB
Category: Phosphate Metabolism
Overlap with the known regulon: precision 90%, recall 19%
